Organism: Homo sapiens
Source: singleCellBase
Tissue: Heart

Markers, PMID 32810435 (1):
UPK3B

Markers, PMID 31835037 (1):
TBX18

Markers, PMID 31835037 (36):
- SEPTIN11 (septin 11)
- PRSS23 (serine protease 23)
- COL14A1 (collagen type XIV alpha 1 chain)
- FRZB (frizzled related protein)
- SERPINE2 (serpin family E member 2)
- CCN2 (cellular communication network factor 2)
- RAMP1 (receptor activity modifying protein 1)
- CCL2 (C-C motif chemokine ligand 2)
- FHL1 (four and a half LIM domains 1)
- COL6A1 (collagen type VI alpha 1 chain)
- PTN (pleiotrophin)
- LRRC17 (leucine rich repeat containing 17)
- SPON2 (spondin 2)
- MFAP2 (microfibril associated protein 2)
- FBLN1 (fibulin 1)
- GPC3 (glypican 3)
- OGN (osteoglycin)
- ISLR (immunoglobulin superfamily containing leucine rich repeat)
- SPARC (secreted protein acidic and cysteine rich)
- MFAP4 (microfibril associated protein 4)
- CNTFR (ciliary neurotrophic factor receptor)
- PEG10 (paternally expressed 10)
- TCF21 (transcription factor 21)
- COL1A2 (collagen type I alpha 2 chain)
- MMP11 (matrix metallopeptidase 11)
- PDLIM3 (PDZ and LIM domain 3)
- LRRN3 (leucine rich repeat neuronal 3)
- COL1A1 (collagen type I alpha 1 chain)
- ASPN (asporin)
- OLFML3 (olfactomedin like 3)
- SPARCL1 (SPARC like 1)
- CSRP2 (cysteine and glycine rich protein 2)
- LOXL1 (lysyl oxidase like 1)
- DCN (decorin)
- PDLIM2 (PDZ and LIM domain 2)
- COL6A2 (collagen type VI alpha 2 chain)

Markers, PMID 31835037 (1):
- TCF21 (transcription factor 21)

Cell type: Epicardium cells, Heart
Subtypes: Epicardium and epicardium-derived cell; Epicardium-derived cells
Papers: Intrinsic Endocardial Defects Contribute to Hypoplastic Left Heart Syndrome | A Spatiotemporal Organ-Wide Gene Expression and Cell Atlas of the Developing Human Heart
